Organism: Saccharomyces cerevisiae S288C
Source: Saccharomyces Genome Database phenotype annotations

Genes whose perturbation gives this phenotype (1):
- SPA2 (Spa2p): null, classical genetics, alpha-factor block release, enlarged bud necks with wide septin rings after osmotic stress, suggestive of defects in septin fila PMID:12857882

Phenotype: bud neck morphology: abnormal (sodium chloride)
Parent terms: is a bud neck morphology: abnormal
